# immunodeficiency-centromeric instability-facial anomalies syndrome 4

Organism: Homo sapiens
Source: Alliance of Genome Resources disease annotations
Evidence codes: IAGP association of genotype and phenotype

An immunodeficiency-centromeric instability-facial anomalies syndrome characterized by autosomal recessive inheritance, recurrent infections in childhood and variable dysmorphic facial features that has material basis in homozygous or compound heterozygous mutation in the HELLS gene on chromosome 10q23.

Associated genes (1):
- HELLS (helicase, lymphoid specific): implicated, IAGP

Identifier: DOID:0090011
Synonyms: HELLS-RELATED CONDITION; ICF4; ICF syndrome 4
Parent terms: is a immunodeficiency-centromeric instability-facial anomalies syndrome
